Organism: Canis lupus familiaris
Source: Gene Ontology annotations
Aspect: molecular function
Evidence codes: IBA biological aspect of ancestor; IEA electronic annotation

Genes annotated directly (2):
- CCR1: enables, IBA; IEA
- CCR2: enables, IEA

GO term: chemokine (C-C motif) ligand 7 binding
Binding to chemokine (C-C motif) ligand 7.
Identifier: GO:0035717
Synonyms: CCL7 binding
Parent terms: is a C-C chemokine binding
